Aplasia of the tarsal bones
Homo sapiens, Human Phenotype Ontology gene annotations

Absence of the tarsal bones.

Identifier: HP:0010509
Synonyms: Absent ankle bone; Absent tarsals
Parent terms: is a Aplasia/Hypoplasia of the tarsal bones

Genes with this phenotype in their diseases (1):
- LMBR1 (limb development membrane protein 1): acheiropody (OMIM:200500, very frequent)
